# negative regulation of sprouting angiogenesis (GO:1903671)

Organism: Homo sapiens
Source: miEAA, GO Annotations mature

microRNAs (17):
- hsa-miR-138-5p
- hsa-miR-17-5p
- hsa-miR-18a-5p
- hsa-miR-19a-3p
- hsa-miR-20a-5p
- hsa-miR-221-3p
- hsa-miR-30c-5p
- hsa-miR-30e-5p
- hsa-miR-329-3p
- hsa-miR-34a-5p
- hsa-miR-34b-5p
- hsa-miR-34c-5p
- hsa-miR-375-3p
- hsa-miR-377-3p
- hsa-miR-487b-3p
- hsa-miR-495-3p
- hsa-miR-92a-3p
